Men1 (multiple endocrine neoplasia 1) (part 2 of 3)
Mus musculus, TFLink, small- and large-scale evidence

Targets, continued:
Pan3 Elk3 Prps1l3 Bad Klhl22 Prm2 Per1 Atf4 Dennd3 Cad Fam91a1 Cdip1 Bloc1s3 Abcc3 Slc27a3 Syne2 Kctd10 Kctd13 Rela Chp1 Plekha4 Atp1a1 Adcy9 Bop1 Gnas
Cxcl16 Wdr48 Sphk2 Lhx4 Spata32 Phkg2 Gm20604 Arl2bp Aebp1 Cyb561 Rbpms Zfp296 Itpa Cd69 Fcer1g BC035044 Cenpl Cdca8 Tdrd3 Rras2 Slamf7 Scrn3 Marchf9 Nedd1 Pigf
Rab3gap1 Dnajb1 Tsnax Prelid3b Bckdha Slit3 Slc35b4 Cytip Zfp628 Letmd1 Nudt22 Bhlhb9 Crim1 Fam72a Phkb Mcmdc2 Lbx2 Wrap53 Slc35d2 Casd1 Cc2d1b Ptp4a1 Ndrg3 Csdc2 Crtap
Or2h2 Eif3l Skap2 Camkk1 Cdkn3 Ppp1r10 Lrrc73 Cenpw Spata31e2 Faap100 Zdhhc16 Jakmip1 Plekhg2 Eid2 Airim Scarb1 Usp2 Gpatch1 Foxp2 Rad54l Isca2 Gm26596 4930523C07Rik Ppp1r12c Sel1l
Cetn4 L2hgdh Mbtps2 Rrbp1 Sltm Arid3b Fbxl9 Ddrgk1 Zfp944 Ube2e1 Soat1 Mettl26 Ifitm3 Il17rd Ipcef1 1810049J17Rik Zfp810 Ggps1 Npc1 Ndfip1 Rab11b Cpeb4 Aebp2 Rpl23 Cep97
Mars1 Camk1 Tubgcp2 Dpcd Isoc2a H2-Q7 Spart Fgd4 Trappc2b Selenoi Dnajb2 Ranbp6 Dsel Rbm26 Cops5 Nmnat3 Slc27a2 Pdik1l Cfap53 Rigi Triobp Duox2 Reep4 Map2k6 Bend7
A630095N17Rik Plec Zpbp2 Ybx2 Otud4 Abhd12 Pllp Iffo2 Erc2 Mapk12 Commd8 Rap2a H2ac20 Arl6ip6 Slx4ip Apbb1ip Gm29609 Pdcd6ip H2ac11 Vasp Ikzf3 Tvp23b Inca1 AI182371 Slc7a10
Slc15a3 Grsf1 Tmem14c Cchcr1 Cnot3 Pam Cmbl Stox1 Kmt2a Bms1 Dgkz Sdf2 Lrrc26 2810408A11Rik Nrarp Lenep Ppm1k Txnl1 Atp6v0c Traj27 Phospho1 Ezr Etaa1 Nckap1 Syk
Mmp24 Nolc1 Wdpcp Tmem191 Ifitm10 Chpf Il17ra D630036H23Rik 1700003F12Rik Fbrsl1 Abhd11 Ckm Ftsj3 Traj5 Ccni Lrrc27 Cd6 Gusb Gm20696 Cdk8 Senp1 Acer2 Slitrk5 Napb Gucd1
Tdrd7 Gnl1 Nop9 Rfk Qsox1 Asns Ppp1r26 Arf3 Hoxb5 Hmgcr Zfp202 Bax Llph Ccser2 Nfyb Mid1ip1 Ddhd2 Fam168b Usp48 Prpf8 Zfp639 Mrap Rgs1 Ebf1 Amt
Ms4a4c Zfp428 Rabgap1 2410137M14Rik Actr3 B3gnt9 Pdhx Fnbp1l Tor1b Cyb5rl Helz Tmem151a Ruvbl2 Lpcat1 Bdkrb2 Rngtt Mad1l1 Zfp277 Slc6a7 Psmd11 Fkbp2 Rtn3 Psmd12 Cdc73 Spc25
Macir Qki Plekha7 Zfyve26 Scaf1 Agtpbp1 Nkiras2 Rftn1 Zfp839 Sbf2 Rad51b Ube2f Slc35a3 Rnf122 Lin37 Adora2a Cdc6 Lrrc8b Ciart Mtss1 Zfp248 Pik3cg Ddx42 Cldn12 Ptdss1
Rapgef2 Jmjd8 Wnt5b Fbxl5 Cisd2 Tpx2 Trbv16 Eng Cutal Ighj1 Tmem39b Senp3 Chrm3 Diaph3 Usp53 Ubr5 Smim29 Upf3a Myl12a Ears2 Nfkbia Rfng Mapk8ip3 Abcf1 Mycbpap
Psmc3 Chchd1 Siah3 Mepce Zfp936 Ncln Rasl10a Rai2 Klhl10 Cdk17 Appl2 Blm Neu1 Sergef Pdss1 Cltc Otud5 Pias1 Itgav Prorsd1 Hmox2 Plxna3 Tssk2 Cenpm Prdm11
Pde10a Cilp Rbm10 Xrra1 Hus1 Clstn2 Ap5m1 Gm20662 Garin5a Cdkn2aip Prkdc Srebf2 Wasl C2cd3 Lhx9 Hdgfl3 Mcc Crabp2 Fbxo48 Rsrp1 Slc43a1 Ccdc74a Agps Anks3 Ist1
Cgn Usf3 Anxa6 Plxdc2 Cnppd1 Tmem140 Gnb4 Phf3 Ccnj Vwa7 Gpr137c Sec23b Cdk5rap3 Gnpda1 Tmem39a Shld2 Tex10 Tomm40 Dcxr Tead2 Cdk19 Nrg2 Rfx3 Sap30bp Smad2
Yipf4 Gm19426 Gipc1 Tpd52l2 Eif4ebp1 Plagl2 Psmf1 Fbxl18 Glmn Hax1 Ss18 Cttnbp2 Pum3 Rab43 Mfsd8 Clic5 Bri3 Csnk1a1 Pias2 Gsn Smurf2 Selplg Odr4 Tmtc4 Rreb1
Sephs2 Prkrip1 Adnp2 Tbc1d4 Shox2 Map4k5 Tgfbr2 Slc25a27 Fgr Uaca Armc8 Hps3 Zfp3 Gk Jmjd1c Ttf2 Homer1 Fam120a Gde1 Milr1 Dusp14 Vps26c Akap7 Gnl3 Lrrc41
Eln Fam8a1 Ttc5 Efnb2 Snap23 Ets1 Pik3r2 Matr3 Twf2 Tmem44 Ccdc91 Il15ra Baiap2l2 Ralb Zfp758 Mamdc4 Aen Tspyl1 Dcaf17 Gtpbp2 P3h4 Igdcc4 Abhd3 C730034F03Rik Spef1l
Syngr4 Zhx2 Cryz Rnaseh2c Plxnb1 Surf2 Dazap2 Stoml3 Rab21 Gm43552 Rfx7 Apobec1 Acap2 Kif18b Fndc3a Hadh Gipc3 Psmd9 Arhgap9 Prrc2b Cep85 Suv39h1 Fabp5 Dnaja1 Mrpl46
Lpxn Ksr2 Celsr1 Nipsnap1 Sh2d3c Ube2e3 Naxd Cep76 Polr3h Psmb4 Glrb Tat Clk2 Srsf2 Mak16 Bcl2l1 Zfp324 Ropn1l Rwdd4a Pdcd2l Wdr31 Map2k7 Cenpq Ifitm2 Gal3st3
Slc16a11 Arl6 Cenpu Gm20517 Opa1 Rplp2 Icosl Zfp386 Acaa2 Ppp1ca Hes1 Slc43a2 Tex19.1 Rps18 Tmem68 Ankib1 Tusc1 Gm21985 Cmas Rprd1a Def6 Trbv13-1 Foxred2 Trp53i11 Plk1
Rbmxl2 Prr7 Padi6 Dpp8 Lyrm1 Usp14 Hps4 Dalrd3 Slc22a16 Zbtb17 Taok3 Syne1 Poc1b Ppp1r8 Pard3b Tcf25 Nsl1 Stk10 Cbr4 Sptssa Slc15a1 Kcnn2 Rbmx2 Ivns1abp Mocs3
Mef2c Cep70 Uimc1 Polr3f Knop1 Poli Pik3ip1 Gins4 Lipt2 Adamts6 Morc2a Tceal9 Slc6a16 Dctn5 Tm2d2 Mllt11 Reck Xkr7 Il18 Samd8 Vps28 Rnaseh2b Rapsn Myb Cdhr4
Ilf2 Hrh3 Sirt1 Gosr2 Ggnbp1 Rhot2 Spty2d1 Cyth4 Gfpt2 Glmp Exosc5 Trim16 Pwwp2a Dcaf11 Qtgal Trappc1 Ppp5c Ly6g6c Zwilch Slc4a2 1500011B03Rik Evi2a Setd2 Npb Trappc11
H2bc3 Sipa1l3 Crk Phf23 Prr13 Nr2e1 Ccr4 D130043K22Rik Arhgap39 Spring1 Dlg1 Ccdc102a Pcx Pcgf3 Kmt2d Klhl18 Elf4 Fam50a Fkrp Pcmtd1 Stx1a Celf1 Tmc6 Unc119 Lrrc42
Snrpa1 Whamm Scrib Prr14 Ccl1 Zfp414 Pierce2 Tmem143 Ccdc6 Sub1 Yju2b Spryd4 Atg16l1 Tnf Smyd4 Lrrc23 Nfe2l1 Ciz1 Timeless Zdhhc23 Inpp4b Ubxn1 Ncf4 Plekhg3 Thoc3
Gm5468 Zfp874b Zfp281 Rnf167 Tet1 Rhbdl2 Ccdc112 Mgat4e Rrp12 Ncoa5 Ppp2r1a Zfp57 Dtx1 Kcnj8 Tmem60 Sv2c Tnfrsf25 Btg2 Cluh Atat1 Taf6l Terf2 Gzmm Hist1h2ap Tbx3
Disp1 Pip5k1c Smdt1 Fam234a Foxp4 Aldoa Crot Zfp946 Zfp407 Slc36a3 Slc30a3 Tpst2 Psma2 Slc44a4 Hoxb9 Phldb1 Ifit2 Gba2 Carinh Tnfaip1 Cnot2 Tgfb1 Smox Vav1 Dctpp1
Zfp35 Mfng Rp9 Disp2 Rgs9bp Tecpr1 Rpl21 Gps2 Ppp1r15a Nrf1 Vps16 Commd3 Fmnl2 Gpx1 Tmem168 Inpp1 Ift56 Tnni3 Gla Ccdc157 Traj6 Tmx2 Rabep1 H3c1 Adar
Spaca4 Mocs2 Irf2bpl P4ha1 Recql Cul4b Zdhhc3 Oma1 Polb Adat2 Syngap1 Ifrd1 Tulp3 4930507D05Rik Cxcr2 Vmac Spin4 Fbxw4 Cubn Exd2 Mc5r Lig4 Hacd2 Elac2 Dnm3
Scaf11 Pigm Fxr1 Gchfr Kif13b Vma12 E2f5 Cby1 Strip1 Slc35b2 Zfp664 Pax1 Pbld1 Large1 Mapk14 Homez Scarb2 Irf5 Prxl2a Pals1 Gdpd2 Farp2 Trbj1-4 Fam227b Rnf113a1
Dmtf1 Dennd5b Fzd10 Slc22a21 Krt36 Fads6 Hcls1 Trim72 Exo5 Oxa1l Hspa4 Fmnl3 Setd1b Mfge8 Dysf Palm3 Smim10l1 Tnnt1 Tnfrsf1a Dtx3 Gapvd1 Ube2h Rapgef6 Pcnt Mast4
Dnmt3b Tdrd6 Helq Npcd Eva1b Eefsec Cnot6l Hspa14 Oxr1 A4galt Lsm3 Trp53bp2 Cenpv Tmem176b Kctd2 Orc4 Tm9sf2 Ppara Btbd1 Rnf123 Mcm6 Nol12 Tom1l2 Zfp607b Wdr37
Relch Zfp706 Syne4 C8g Bahcc1 Prpf38b H2ac8 Azin1 Btbd10 Ttc34 Dtx2 Tsen15 Rps3a1 Mpg Mms19 Zmiz2 Rdh11 Brd1 Gcfc2 Zfp275 Chd1 Gpc5 Lnx2 Elf1 Efcc1
Senp6 Dcaf10 Neu3 Tex22 Rad51c Aph1c Ppil6 Rtn4ip1 Prpsap1 Fbxl20 Gm20537 Snu13 Rims2 Wfdc5 Rnps1 Pitx2 Sema4b Sf3b1 Noazfp Auh Pik3r1 Vrtn Nt5c2 Rasa2 Gpat3
Tkt Exd1 Srgn Gm42688 Mitd1 BC051142 Spns2 Dact3 Mdp1 Slc3a2 Shd Pgp Nasp Ccna2 Inip Hhat Unc5b Ppcs Ddx60 Nagpa Tyro3 Nsun6 Pacrgl Hspa5 Megf9
Cstad Hoxc9 Ms4a20 Rbm4b Lmo2 Mtcl2 Ncbp2as2 H3-3a H13 Sirt4 Cwc25 Tmigd3 Tpt1 Tmem81 Slc9a1 Plcxd2 Elovl4 Zfp518a Slc27a5 Mapkapk2 Rxrb Stk11ip Arhgef9 Usp37 Tbl2
Rab34 Ndufs2 Lrwd1 Mapre2 Pabpc2 Timp2 Ttk Phka2 Caml Huwe1 Pnp Fam169b Fyb1 Strip2 Apobec3 Slc35g1 Sec11c Myo5a Rpl41 Capzb Secisbp2l Calm2 Dock6 Tmf1 Pdf
Acot7 Zfp617 Ogdh Gemin6 Brpf3 Ints6 Spag4 Rad9b Rexo1 Klhdc3 Tchp Cryl1 Zfp668 Bmyc Atp2a3 Rarres2 Mark3 Rbm5 Srek1ip1 Elob Dnajc8 Nxnl1 Abl1 Zbtb25 Vkorc1
Smpdl3a Glb1l Zfp451 Nat9 Syce2 Ndufab1 Tbcel H6pd Psmc3ip Ccin AY074887 Flvcr1 Chmp3 Armcx2 Srsf7 Kcnq3 H4c1 Dus4l Rsl24d1 Exosc10 Ankrd13d Pip4k2a Ptpn21 Rttn Npepps
Micall1 Ifrd2 Mybphl Sgo2 Pdxk Chrd Sfxn3 Tnks Slc39a1 Prkcb Hap1 Zfyve21 Slc39a3 Nckipsd Ahsa2 Aak1 Fosl2 Cacul1 Dnajc13 Polr2g Prdm15 Enoph1 Pcyt2 Map4 Aldh7a1
Gm29427 Tm4sf5 Alkbh7 Enpp4 Gcnt1 Tubgcp3 Arhgap12 Crybg2 Zfp120 Slc25a10 Pcp4l1 Zfp959 Gem Rps6ka4 Trim65 Ssb Skor1 Papss1 Sh3rf1 Gbp6 Evpl Zbtb49 Tgfbr3l Naa60 Lin28a
Vti1b Tsen2 Dlg3 Nub1 Idi1 Hikeshi Slc25a38 Dbnl Rpl10a Slc17a5 Emc7 Mmp28 Gm10715 Eif2b4 Mkrn1 Mrps17 Upk1b Rpl27 Terf2ip Spo11 Med29 Zmym5 Gm26938 Pgam1 Gys1
Tbl1xr1 Lias Nfx1 Gabarapl2 Supt4a Arrb1 Mims2 Pttg1 Fbxl7 AU040320 Dnah8 Kbtbd3 Zscan20 Pdp2 Ralgapb Dusp4 Gm10684 Knstrn Rhobtb1 Ccdc70 Gm26566 Cebpz Rtkn2 Col1a2 Ccdc71l
H2ac10 Polr2e Hook3 Acbd6 Dnhd1 Samtor Rpl35 Nsmce2 Sumo1 Traj25 Timm23 Mfsd12 Gadd45a Ube2w Zfp87 Nrsn2 Creld1 Urgcp Puf60 Rapgefl1 Rbm12 Fcgrt Nt5c Chmp1b2 Scaf4
Mov10 Gsg1 Ndrg1 Chrac1 Eri1 Tnfrsf10b Klf3 Mob3b Fkbp15 Vrk2 Itga6 Txndc17 Capn2 Paf1 Spopl Dhx33 Glud1 Dram2 Cox20 Tmem121b Tent4b Gtpbp6 Gm28044 Gm17455 Mrpl55
Tpi1 Strada Morn2 Glt8d2 Acss2 Otud6b Arhgef6 Zfp236 Speg Traj24 Haus1 Parp4 Cnot6 Exosc3 Ap4b1 Gmeb1 Tmed3 Dusp28 Sugp1 Zkscan3 Or4d10b Rufy1 Klf8 Glrx3 Ssbp1
Kmt5c Atg4c Slc6a17 Ebp Fam219b Ubxn2a Vps8 Nucb1 Ube2e2 Fndc3b Engase Fam13b Cip2a Mink1 Zfp788 Iqcg Rps23rg1 Mapk1ip1 Ubl4a Alcam Zfp709 Kdm6a Tpm3 Papolg Tshz1
Lpin1 Cpt1a Mavs Pla2g2f Wdr77 Wdr83os Rassf4 Htra2 Mcam Fcmr Srm Nudt13 Itfg2 Nectin1 Tars2 Csnk1e Six1 Rab42 Sap30 Arhgef7 Bcap29 Ccdc18 Tmem18 Nrep Shisa3
P2ry12 Zbtb10 Dars2 Erich1 Tmem9b Gdpd3 Aoc3 Lzts1 Ralgds Frmd4b Slc25a20 Sgf29 Stap1 Golga7 Zfp385b Ankmy2 A130057D12Rik Trim44 Slc5a6 Trit1 Rnd2 Hnrnpu Dapk2 Sucla2 Tapt1
Ggt7 Larp7 Hrc Rsrc1 Cptp Pin1 Mthfd1 Rbck1 Rbbp8 Rogdi Cenps Rbms2 Uvssa B3galt4 2610008E11Rik Patj Ghrh Vsig10l Sec61g Ap2m1 Prkra Nup54 Mrpl20 Caskin2 Aktip
Zfp346 Gata5 Tgtp1 Pkn3 Pdcd1 Tshr Ift80 Zfp511 Fto Sp4 Rab11fip4 Pcdhgc4 Ddx39b Git2 Col23a1 Mnt Traj21 Phtf2 Cln5 Mtr Wdr24 Mphosph8 Gramd4 Sash1 Prkg1
Dhrs3 Ttll12 Zng1 Ggct Fgf20 Sbds Cimip3 Wdr45b Hmces Abhd2 Abcd1 Pak1ip1 Arid3c Hmbs Sgo1 Chmp2b U2surp Comt Traj18 Hace1 Alg5 Qrfp Mpv17 Tap2 Diaph2
Zfp592 Oplah Plk5 Usp51 Shc1 Mcrip1 Atf5 Ltbp2 Lrp8 Clip1 Wdr44 Trip10 Supt16 Cbfb Pm20d2 Pygb Cdkl5 Yipf1 Ywhaz Lck Lgals7 Sh3gl1 Ppil3 Fgfrl1 Gmnn
Cdkn2a Atp6v1c1 Traj37 Nptn Parg Sema3g Nkx1-1 Arpc1a Begain Mier2 Sf3a3 Ccdc137 Arpc3 Dvl2 Zfp287 Metap2 Trpc4ap Mrpl53 Slc35c1 Selenof Nat8f1 Lrrc61 Tspyl2 Atp8b4 Mdh2
Tgfbr1 Arhgef17 Tfpt Bmerb1 Dynll2 Parp11 Brix1 Zdhhc20 Dhx32 Tmbim6 Tex54 Gtf3c6 Rab6a Mroh1 Kars1 Zfr Leng8 Ankrd42 Hgs Ankrd40 Scara3 Ccdc8 Rnf32 Atg16l2 Pcmtd2
Trabd Abhd17b Rprd1b Mphosph6 Basp1 Grk2 Cnr1 Tmem263 Flna Gtf2ird2 Med31 Proser1 Gtf2h4 Diablo Dkk4 Cd9 S100a1 Zfp280b Rpl15 Virma Ppan Zfp963 Bcl7b Hilpda Opcml
Mtmr11 Sptlc2 Ythdf1 Ube2r2 Ift140 Col4a1 Lsm12 H2az2 Rab1a Bub1b Ddost Zfp536 Ndufv3 Rabl6 H3c2 Gns Prim2 Ube3b Ascl4 Vpreb3 Saysd1 Zdhhc17 Hnrnpm Mtmr2 Lsm2
Alg9 Lrch3 Fam234b Cdc27 Zmynd12 Pnldc1 Bnip3 Tst Zfp850 Atad5 Cblb Top3b Tmem106b Nubp1 Abcd3 H2-Oa Nfs1 Lcor Rad51ap1 Zfp655 Tubgcp6 Tgm6 Stard4 Arpc4 D630045J12Rik
Cystm1 Zkscan5 Slc25a11 Gpr146 Tenm3 Rap1a Plekhg5 Irf2bp2 Oga Avpr1a Chst10 Atp9b Xkr4 Slc68a2 Rbx1 Bcat1 Ylpm1 Nup93 Haus5 Tram2 Afg1l Cep170 Dusp10 Mettl14 Cmtm7
Chtf8 Frat2 Col4a2 Lyzl4 Fam219a Sgpp1 Abcb9 Pigp Prdm9 Mterf3 Wdr73 Bcl6 Lca5 Tipin Cfap36 Atp8a1 Patl1 Mapk7 Epha2 Myzap Hmgb3 Hnrnpa0 Edrf1 Ndufaf8 Ubqln4
Alkbh5 Nabp2 Ankrd23 Skic2 Gbp5 2310057M21Rik Lhb Caprin2 Fam227a Tapbpl Samd15 Dgkq Pgm3 Amdhd2 Upf2 Myo19 Tbcc Gpr179 Spaca6 Nudt4 Rbm7 Art1 Uros Spag5 Hexa
Dot1l Lrrc4 Sash3 Piwil4 Plcb4 Sypl1 Emp2 Etv5 Klhl17 Faim Cep126 Commd5 Ap1s1 Mtarc2 Lims1 Gm20661 Insr Blnk Mrps15 Tmem271rt Nod1 Ap2b1 Lrtm2 Kcnip2 Setd1a
Gls Rac1 Brme1 Zdbf2 Dido1 Zfp609 Comp Cbx8 Gm20479 Fkbp4 Stxbp4 Xkr8 Slc25a40 Fktn Nufip2 Nhlrc2 S100a11 Ep300 Ankrd12 Vps13b Ldah Ndufa2 Gramd1b Baz2a Fth1
Elmod3 Parp9 Cryzl1 Apeh Dtx3l Gorasp2 Atl1 Panx1 Ktn1 Gtf3c5 Pkig Exoc7 Gm3625 Lgr5 Dnajc4 Pank4 Zfp597 Ppid Il10rb Aire Nusap1 Trip12 Thap3 Fut4 Gstm4
Troap Tent5d Cdk6 Fbxl2 Zfp395 Fah Rnf128 Rab24 L3mbtl3 Csde1 Ccnk Tdrd9 Tbc1d14 Iigp1c Samm50 Npat Aph1b Diaph1 Hsd17b4 Cavin1 Med16 Cenpk Pa2g4 Timmdc1 B4galnt4
Pds5b Zcchc8 Amph Fam162a Acap1 Sin3a Cxcr5 Supt7l Wdr76 Tigd2 Fam3c Mafa Zswim4 Nemf Ltb4r2 Spdye4b Carmil1 Sdf2l1 Kpnb1 Mllt1 Tcerg1 Zpr1 Eif4a2 Nudt6 Eml2
Fam98a Llgl2 Rps16 Ola1 Slc25a25 Septin6 Epsti1 Ifnar2 Gm9958 Tgfbr3 Edem3 C130032M10Rik Dnai7 Vamp8 Socs2 Zfp69 Brms1l Selenov H1f4 Rpa3 Mrfap1 Nr1h3 Htr2a Grk4 Teddm2
Ltk Psip1 Spag1 Klhl11 Appl1 Rab3d Inpp5k Rps6ka5 Asf1a Nckap5l Mllt10 4930519P11Rik Mphosph10 Extl3 Prkar1b Acox1 Wdr5 Pigs Surf1 St8sia1 Traj44 Calhm6 AA474408 Hgsnat Fkbp1a
Slc25a43 Ercc5 Lyst Ufsp1 Xrcc3 Bscl2 Osgep Srp68 Siae Elovl6 Tubb1 Mapk9 Tmem171 Mrps24 Mark2 Pold2 Cox6c Fgf22 Tardbp Lrp11 Gse1 Ccr5 Efcab9 Pla2g2e Gatd3a
Ndufa10 Crtc3 Pomk Ighj2 Serinc1 Pam16 Foxo3 Gan A930004D18Rik Rpl10 Brd4 Ddx21 Pla2g4b Qng1 Tns2 Mlh3 Fbrs Samd1 Cd40lg Ash2l Erlin2 Atxn7l3b P4ha2 Polr3g Tbcd
Ccn2 Mif Ms4a4b Nt5e Scn1b Ppat Psap Arih1 Kctd6 Gpr174 Slc29a2 Depdc1a Arap2 Mpp1 H2-D1 Fbxo41 Hps1 Mcm2 Agl L1cam Oxnad1 Htatip2 Lsm8 Rpp21 Mis18bp1
Sgk1 Sox6 Slc35d3 Slc46a1 Trappc9 Rgs11 H1f5 Dusp5 Zbtb9 Mrps18a Mmgt2 Stard3 Rhob Spred2 Cbx2 Hes6 Hjurp Gbp8 Bola2 Paip2b Ythdf2 Sass6 Agfg1 Ipo4 Il1r2
Glrx5 Ubr4 Eif5 Wdr62 Ecm1 Cox18 Ncbp2 Tcam1 Mpst Pnkd Rbm11 Ccnjl Celsr2 Ppm1b Hbp1 Slf2 Fam43a Uap1l1 Zdhhc13 Glce Lmf1 Arl10 Lrrfip2 Plin2 Mrps6
Rwdd2a Luc7l2 Psma5 Syngr2 Cyp39a1 Klk7 Ric3 Slc31a2 Iqcb1 Ccne2 Osbpl8 Itgam Nipal1 Gtf2h1 Oas2 Tmem106a Fez2 Rln3 Gnl2 Aurkb Nqo1 Ggact Pagr1b Smpd5 Amdhd1
Rgcc Nmd3 Pigz Usp11 Arg1 Acp2 Galnt2 Tmem19 Hectd3 Spout1 Foxc2 Dhx35 Wdr90 Dapk1 Ndufb6 Pdcd5 Kansl1l Mastl Bet1 Zfyve27 B4galt3 Rhbdl3 Dgcr2 Cwc27 Ddx54
Trappc6a Mrto4 Ndufb10 Chdh Ccnq Trap1 Ap4s1 Kctd20 Smurf1 Pik3r5 Prep Plbd2 Cacna1d Dock5 Fam117b Lonrf3 Bcam Clcn2 Igfbp4 Tor1aip2 F2rl1 1700020L13Rik Slc10a3 Nmb Lsm10
Star Cfap61 Acad12 Tcea1 Ptcd2 Mrpl36 Wbp1l Dnttip2 Vps39 Rap1gap Zfp64 Vps18 Top1 Tspyl4 Nefh Blvra Rps27a Ints11 Ccng1 Plpp1 Smim20 Anapc2 Tmbim4 Stpg1 Prdm10
Slc25a16 Rnpepl1 Fbxo45 Ikbip Serpinb6a Dnajc11 Uqcrq Ranbp2 Osbpl1a Chd1l Saxo2 Trim59 Tmem183a Snrnp25 Prr36 Dusp3 Mtln Rexo5 Cd8a Wnk1 Eef1akmt4 Agpat3 Nrdc Smg7 Zfp821
Triap1 Nfib Cadm4 Fmc1 Utp4 Riox2 Rars2 Eloa Upk1a Esyt3 Hs2st1 Rimklb Dnal4 Adck5 Gm17535 Ppfia1 Sowahc Arhgap10 Psmc4 Dctn6 Gm12185 Trappc6b Orc2 Nemp1 Rpl14
Hmcn2 Eid2b Ptpn1 Adipor1 Gadd45g Smndc1 P2rx3 Serp1 9130230L23Rik Flii Rchy1 Gnaz Smim8 Snupn Camk2g Ndufaf7 Ttyh1 Nck2 Tle3 Gale Pdk3 Cep85l Scn8a Myrip Ranbp9
Stx16 Rnf220 Ppef2 Smg6 Xpc Chpf2 Zc3h10 Serinc4 Gm28539 Mcidas Cbarp Katnip Ppp1r13l Hfe Fbxo34 Nop14 Agk Phf14 Gm5464 Prrx1 Traf2 Rock1 Ap4m1 Kin Acadm
Slc9a8 Gxylt2 Pex5 Stpg2 Ift172 Rnf169 Phlda3 Tcf7 Spaca9 Ptprc Galk1 Mboat2 Armc1 Tnrc6a Nudt16 Trbj2-5 Elmod2 Mgrn1 Hps6 Kbtbd2 Lcmt2 Setbp1 Padi4 Gtf2a1 Anxa5
Cthrc1 Col18a1 Hibadh Tfam Ahsa1 Tgif2 Ccdc148 Nploc4 Dnajc3 Afmid Trbv12-1 Zbtb1 Tbc1d17 Oas3 Jak2 Nipbl Hoxa1 Ptgr3 Tef Ell2 Ezh2 Zscan12 Rsf1 Ier2 Cpne7
Glo1 Nelfe Psmg1 Fam76a Zfp691 Wasf1 Coq9 Snapc5 Bpnt2 Nuak2 Itsn1 Arhgap15 Trappc2 H2aj Adcy6 Ap1m1 Fbxw7 Meis3 Nfyc Depdc1b Ap1s2 Wdsub1 Pdha1 Snrnp70 Lta
Tfb2m Tlk2 Rgs7 Cacna1f Mterf4 Hook1 Alg2 Trappc5 Zfp784 Ipmk Fli1 Cenpn Wdr12 Trp53inp1 Irs3 Plaat5 Col2a1 Xkr6 Josd2 Kbtbd12 Traj29 Sh3bp5 Tlr4 Ypel2 Qdpr
Ndufc2 Gm16181 Zdhhc14 Dnaaf4 Prkn Gbe1 Shld1 Enpp5 Plpp5 Pdcd2 Eml4 Fibcd1 Slamf6 Deup1 Efna5 Mus81 Gipr Rptor Snapin Gpr135 Hmx2 Mrpl40 Sh3bp5l Lamtor4 Prdx2
Traj22 Lztfl1 Trim69 Grb2 Tmem240 Elovl1 Parp10 Bst1 Ip6k2 Gpr132 Ocel1 Txk Aldh5a1 Fam174b Rgmb Cdkn1a Brdt Pcif1 Tmem198 Ipo13 Eif4ebp2 Synj2bp Vmo1 Zfp184 Treh
Rnf41 Cbr2 Sema4d Ubxn11 Il3ra Cdkn1b Brk1 Sntb1 Kank2 Mff Tpm2 Map3k14 Hhex Gpatch4 Pgam5 Fhip2a Eif5b Bclaf1 Soat2 Slc11a2 Nbeal1 Anapc16 Tab3 Nos1 Iigp1
Tmco1 Ripor2 Nucleolin Prss12 Gtf2i Rom1 Trps1 Nup43 Degs1 Rps6ka3 Prex1 Morc3 Mbp Hmgb2 Zfp622 Stk16 Rmdn2 Ppp1r16b Eno1 Ube2b Epn1 Lrp6 Neurl2 Nol4l C1qtnf4
Crebl2 Rfc4 Fabp9 Nsfl1c Cog6 Eef2 Mrs2 Atp2b2 Cdc16 Wars2 Pank1 BC034090 Sigirr Vstm2l Atp2b4 Men1 Ccdc62 Zdhhc18 Ccdc63 Kdm6b Cnnm3 Mgat5 Commd1 Rad54b Ldb1
Pknox1 Dhdds Tpm4 Tmem167b Zfp260 Sec63 Pkd1 Ctso Paqr6 Ccnt1 Zfp30 Prdx1 Rbpms2 Adam10 Ube2c Cox7c Tmc8 Rrp36 Ago3 Lrfn4 Cerk Slc61a1 Ripor1 Abcc4 Elfn2
Med7 Adgre5 Ubb Dhx37 Zfp276 Snrnp200 Arhgap21 Ndufaf1 Rab30 Asb3 Cetn2 Kpna1 Nup205 Cbx5 Zfp608 Chrng Trpv4 Cntnap1 Hmox1 Trim56 Ifi208 Hnrnpul1 Fbxw5 Zfp473 Cracdl
Usp19 Atosa Sec16a Acsl5 Cage1 Ublcp1 Atxn2 Gmfb Smc4 Nbea Cab39l Ndufaf5 Miip Lonp2 Mmgt1 Bcl2l13 Timm9 Lrrc1 Tagap Tmed10 Esyt1 Ptbp3 Emc6 Bora Vps37a
Cntfr H1f7 Cnot1 Tbc1d10a Prnp Abt1 Tle2 Cdc40 Mcm7 Psma4 H2-M5 Zfp36l2 Usp39 Cfl2 Hirip3 Atxn7l1 Rad18 Aldh18a1 Msi1 Stx2 Garre1 Impa2 Agrn Rnf139 Acvr1
Sertad3 Mrpl43 Stmn2 Pak2 Trim7 Plekhm1 Plpp6 Cd44 Med8 Atrip Rev3l Dlat Chmp5 Fahd1 Tmem235 Rbm42 Id2 Trim30b Lag3 Foxm1 Mcoln1 Dgkd Hif3a Six2 Dnm1
Ints3 Bcl7a Capza1 Mrpl33 Mzt2 Rnf227 Ccdc93 Hnrnpa2b1 Med26 Elk4 Nxf1 Irf8 Ttyh2 Slx9 Aqp11 Ppfibp2 Fam114a1 Pigc Zfp746 Insm1 Mocs1 Ciao2b Gm17304 Lrig1 Rps28
Rell1 Msh5 Rab8a Taz Wnt6 Dusp11 Nfix Hmgcs1 Ncstn Tcaim Pik3cd Mtf2 Smyd1 Trub2 Eif2ak4 Nelfb Afap1 Ccdc136 Copb2 Nudt21 Ap4e1 Trrap Akip1 Ctnnd1 Ndufa7
Pycr2 Polr1a Pglyrp1 Atxn3 Usp45 Dhtkd1 Mideas Rtcb Rnf39 Cd109 Med1 Nde1 Lmtk2 Stc2 Kif24 Dcun1d4 Tmem245 Ppm1e Brd9 Tnfrsf1b Naa25 Cacna1g Ulk1 Dnajb6 Tbx21
Bptf Exoc2 Ctnna3 Vipas39 Slfn4 Osbpl6 C1qbp Cdiptos Sh3bgrl Decr2 Ccny H2ac18 Arsg Sec61a2 Retreg1 Ccdc43 Ksr1 Traj7 Zfp185 Vhl Rad51ap2 Tnfrsf12a Herc2 Olfml2a Dipk1a
Ppp2cb Ankrd28 Zfp945 Smpdl3b Ddx43 Ppil2 Gpatch11 Ptk2b Kat2b Gtf3c4 Cop1 Ptpru Peak1 Ndel1 Trip11 Ano10 Sgms2 Dnajb4 Fam110b Zfp282 Kif3a Rtbdn Vps33a Gpr62 Cope
Paip2 Afg3l1 Tor1a Slc19a2 Tnpo3 Pithd1 Plaat3 Zfp384 Pnrc2 Mrm1 Dcakd Ptrh2 Arf2 Snrpd3 Fam222a Asb8 Rgp1 Dhfr Adora3 Rwdd2b Asxl1 Hexim2 Arhgap25 Cops7b Ptma
Tmx3 Lgals3bp Atg2b Asph Map1lc3b Arpc5l Mtrex Sh3bp2 Cdc20 Iars2 Ints1 Gch1 Gm26965 Gpt2 Leo1 Rab26 Calcrl Nit1 Gpa33 Zfp646 Cfap184 Camkv Gm11110 Fndc7 Mast2
Cklf Kbtbd11 Zfp661 Net1 Rbms1 Tent5a Tasp1 Samd11 Prkab2 Zmynd19 Atxn7l3 Avpr2 Snx8 Cntrob Wdr3 Tnfsf10 Arhgef40 Tmem164 Abcd4 Cast Scmh1 Atad1 Tnfrsf9 Mea1 Gimap1
Alas1 Mybbp1a Vil1 Fbxl14 Ctsw Sfrp2 Relb Ralgapa2 4933408J17Rik P2rx4 Stt3b Ankrd16 Tbc1d1 Kremen1 Rpl29 Sfxn4 Pard6a Zglp1 Slc37a1 Cilk1 Igsf23 Ankrd50 Mrps27 Myl10 Tmem267
Ate1 Fbf1 Lrrc46 Dnah6 Akap8 Nup160 Caprin1 Ddah2 Pdzd11 Ca12 R3hdm4 Myadml2 Pot1a Igf2r Ly6g Dbx1 Slc30a5 Tmem88 Nyap1 Eaf2 Meis1 Spata17 Slc72a1 Amotl2 Gnpnat1
Uqcc5 Get3 Marchf6 Bbx Mmut Nppa Thy1 Clpp Simc1 Kmt2e Aifm3 Pgpep1 Rnft2 Lsp1 Ppig Macrod1 Upf1 P3h1 Usp32 Pdzd4 Rbm47 Slc25a3 Dus1l Gm37988 Srgap3
Mysm1 Gm10722 Golgb1 Slc33a1 Nlrc3 Hes3 2210016L21Rik Atxn7l2 Stk11 A730015C16Rik Pafah2 Timm21 Slco4a1 Tm6sf1 Mthfr Irak4 Tmem175 Ubap1 Mfap4 Rasa4 Vwa3b Klf2 Psme3ip1 Enkur Znhit3
Fam161b Pdk2 Cyp4f13 Dpf3 Mtnd5 Ankhd1 Cd79a Cabin1 Fpgs Sack1g Galnt4 Gm10840 Zfp91 Oasl1 Tbl3 Pds5a Osbpl11 Sox7 Usp27x Copz1 Tmem135 Cenpx Eif3f Hus1b Fanci
Lfng Inpp4a Magi3 Ca7 Slc12a5 Zfp24 Nomo1 Pdhb Gm9925 F8a Abitram Gmfg Crip1 Csrp2 Cep295 Fbxo9 Ythdc1 Birc2 Ciapin1 Rnf24 Snx13 Atad2 Aldh3a2 Gdf10 Katnbl1
Limd2 Smco1 Acp4 Oasl2 Bud13 Gng4 Arfip1 Bcar3 Pnma8b Hcfc2 Neurl1b Cyp2s1 Rbm18 Arfgap3 Nr2c1 Tbc1d10b Lrch4 Atg14 Cdh22 Ddx47 Inka2 Mia Phf10 Arpin Fyttd1
Aldh1a2 Rcc2 Pcbp2 Gaa Hspa4l H1f10 Odf2l Neurl4 Tfdp1 Ints7 Mafk Slc7a8 Tg H2ac15 Shkbp1 Ap5s1 Hcn2 Mapt Map3k7 Cwf19l1 Ube2v2 Cry2 Tmem260 Clec2d D16Ertd472e
Iqgap2 Sarm1 Mthfd1l Adrm1 Ap1b1 Nat8l Tfg R3hdm1 Cnn3 Zfp658 St6galnac6 Txndc12 Itprid2 Tspan14 Mrpl54 Ric8b G3bp1 Wdr53 Slc2a3 Pdgfb Ociad1 Midn Zc3h4 Glis1 Pfdn5
Tefm 2010315B03Rik 4930518I15Rik Lhx2 Rad23b Syt14 Tmem170b Loxl3 Sarnp Bcl2l11 Krtcap3 Zc3h7a Ube2j1 Spink10 Lsg1 Cited1 Camkmt Myef2 Rad52 Mrpl27 Rab18 Gnmt Klhl7 Zkscan1 Ccdc138
Mtus1 Jpt1 Slc6a15 Rnpc3 Rpl4 Ndufs5 Vmn1r4 Sppl3 Faf1 Qser1 Strap Synj1 Carf Smpd2 Taf5l Pfkl Otulin Mbtd1 Med24 Phgdh Matk Ctdnep1 Cdk14 Dennd4a Cfap126
Nlk Mpdu1 Aqp9 Map6 S100a6 Ccp110 Mlec Prdm2 Dock11 Evl Sesn2 Clk4 Suv39h2 Pou6f1 Slc9a2 Myd88 Frmd4a Glb1 Psmd5 Rph3al Atg101 Il17rc B3gnt5 Lbhd1 Marveld3
Cys1 Dbi Aldh4a1 Fgf2 Rpl22 Abhd16a Mfn1 Atg13 Psmd7 Bzw2 Afdn Alkbh1 Abcf2 Prickle3 Dnase1l1 Mafb Uxs1 Ywhab Rpusd3 Chfr Tk1 Id1 Ccdc9 Cdc42 Trim28
Gltpd2 Trnt1 Tomt Cmtm6 Ywhaq Cul4a Get1 Mau2 Ssmem1 Tmem234 Vps13a Stx11 Ndfip2 Ephb6 Washc1 Qprt Fry Atp6v1e1 Snai1 Rack1 Dcun1d2 Zwint Cyb5r4 Cept1 Tmem42
Ube2j2 Slc31a1 Dusp6 Fat4 Spdl1 Rpl38 Mipol1 Gm28051 Far1 Usp33 Rab10 Srpra Rab19 Gga3 Nlgn3 Pot1b A530084C06Rik Bub1 Tmem123 Hnrnpab Tnfrsf26 Uspl1 Smc6 Nfic Hexim1
Hcn3 Slc39a14 Chaf1b Lsm5 Traip Kbtbd7 Tmprss4 Cct8 Armc10 Tcf19 Lpcat2 Ofd1 Pik3c2b Sfmbt1 Sh3yl1 Emc1 Acaa1a Niban3 Prkch Son Pcolce Ppip5k1 Hipk2 Dhodh Tlr6
Plscr3 Pard3 Ppp1r27 Npl Cpne3 Herc1 Nr2f6 Rab37 Rbfox3 Nek7 Cdkal1 Ggt5 Esco1 Ift20 Gpcpd1 Ccnb2 Tomm20 Mbd4 Rnf26 Nsun5 Sp1 Trp53i13 Arid5b Hes5 Ywhah
Hsdl2 Map2k1 Mettl27 Ncapd2 Ubr2 Pax2 Fam193a Cep250 Gcm2 Pacs1 Rsbn1l Sirt3 Zswim7 Ippk Ripk3 Gpank1 Antxrl Nphp1 Bach1 Gm10382 Dym Hsf4 Foxn2 Il10 Zranb2
Nudcd3 Prok1 Pgd Cysltr2 Sirt6 Sugp2 Txndc15 Crlf1 Tomm70a Cpq Gbp4 Cpsf6 Rmdn1 Micu2 Slc25a28 Camk2b Mfsd6 Ttbk2 Purb Itk Ankrd26 Ubash3a Sgsm2 Gramd2a Rdh12
Sf3b4 Sacm1l Gins2 Amd1 Slc35e1 Mrpl51 Sec31b Ppargc1b Smarcd1 Kat5 St6galnac2 Pld2 Lgals1 Cfap52 Gars1 Abcb7 Tut7 Pdcl3 Rapgef3 Evi5 Tlnrd1 Gmds Heg1 Ankrd34b Rasl11b
Smarca5 Oas1b Dgcr6 B3gat3 Tcp1 Hfm1 Mrpl47 Gatc Pde7a Stk3 Il20ra Pecam1 Slc25a39 Rpgrip1 Lrpap1 Birc3 Pygo1 Trim6 Gm28043 B4galnt1 Dync1li1 Skil Cyhr1 Ube2n Zfp408
Cdk2ap1 Slc9a3 Ppp2r3a Laptm5 Fdxacb1 Rfc3 Alg6 Adap1 Traj32 Hoxb3 Dkc1 Thbs3 Prpf39 Has3 Ccl25 Sowahb Podxl Tmem203 Gprasp1 Anp32a Coxfa4l3 Use1 2700049A03Rik Trmt10b Peli3
Snapc4 Ppil4 Man2a1 Arl14ep Rab11a Ndufs6 Srrd Morf4l1 Mtbp Mtrf1l Romo1 Tial1 Mfap3 Nrxn2 Cep112 Mphosph9 Kdm3a Tex264 Rcan2 Pacsin3 Crybg1 Tcf24 Pfkp Fbxl3 Marchf7
Pak4 Hars2 Asb13 Dennd2c Rrm2b Grik2 Nom1 Gm10300 Galr3 Fstl1 Znrf3 Mospd2 Msl1 Agpat4 Gbf1 Rpl35a Grcc10 Pip4p2 Uqcrc2 Shroom1 Obi1 Rictor Eapp Adrb2 Ttll8
Ccn4 Emd Myl4 Zfp420 Ston2 Tbx6 Tmem160 Pcgf6 Rab1b Tspyl3 Arl5c Entpd7 Lef1 1700028K03Rik Aip Mgst2 Phldb3 Stag2 Mkx Msrb2 Cdkl3 Tmem63b Ess2 Tsc22d1 Kcnj14
Rtca Ano1 Irag2 Selenoh Itprip Srgap2 Gins1 Pate2 Sh3glb1 Lrriq4 Lcmt1 Zeb1 Cox7a2l Coq8a Mmp14 Vps53 Tmed7 Csnk1g3 Nucks1 Xpnpep3 Tdrp Nthl1 Irf6 Necap2 Mto1
Tbc1d15 Recql5 Preb Gm20422 Cog8 Nrp2 Abcc5 Tsga10ip Fxr2 Rab15 Trappc8 Rnf149 Zfp354b Zbed4 Prlr Fcf1 Jup Prodh Whr1 Eno3 Khdc4 Fkbp1b Cox5b Pus7 Wdr1
Gngt2 Egr2 Psmb2 Golga3 Mmd Erh Tmem268 Gpr176 Rnf19a Rtp4 Ttf1 Rbbp5 Ppp1cc Eef1d Me2 Yrdc Rasgrp1 Bag5 Fbxo17 Tpmt Irak1 Osbp Hadhb Cenpo Padi2
Nlrx1 Plk4 Cfap410 Eya1 Naa16 Phf13 Pim3 Brip1 C2 Pnpla2 Rpp25l Birc5 Atg2a Tdrd1 Abcb10 Aurkaip1 Ech1 Sp3 Edn3 Zfp512 Slc35f5 Gatad1 Cdc50a Rnf146 Elp4
Tube1 Lman2l Enpp1 Polr1d Adam17 Tmem116 Wars1 Ift122 Hoxc10 Zap70 Rabif Klhl42 Dcaf12 Camk4 Usp49 Mrpl14 Zfp523 Xrcc2 Cenpa Mcat Slc25a29 Gin1 Tmed2 Prkaca Mapk8ip1
Lss Ddi2 Oat Plekhg4 Ltbp4 Rab27a Furin Aarsd1 Rab39a Glyr1 Ccdc22 Cntrl Lrrc24 Usp46 Sod2 Hdgf Tmem275 Golga1 Manf Tyw5 Csnk1g1 Fam53c Map2k2 Cd151 Trbv14
Psd Ccdc71 Eny2 Nfe2l2 Amotl1 Noct Mindy2 Pomgnt1 Ppp1r18 Anapc11 Ogfod3 Lamtor5 Vps26b Grep1 Rps23 Acot8 Ms4a15 Zzz3 Depdc5 Zbtb44 Atox1 Luzp1 Mapre1 Mif4gd Nav1
Impdh2 Gm44503 Rpl30 Tmem59l Slc37a4 Plcl2 Gon7 Hsd17b11 Tlk1 Slc44a3 Rad50 Eif4g2 Zbtb43 Fez1 Cdc14a Prpf40a Baiap3 Tcf12 Pex16 Dpp4 Med30 Ssc4d Exoc8 Ipp Ak8
Dnajc5 Cyrib Dusp8 Ube2g2 Ipo9 St8sia4 Atf2 Nudt14 Gltp Mtg2 Inf2 Kcnj5 Cd27 Smarce1 Hyal2 Dpp9 Efcab14 Ffar3 Mad2l2 L3mbtl1 Pbx2 Pfas Snrpb2 Tyw3 Nmi
Tmem120a Pank2 Tpk1 Alyref2 Resf1 Atp5mc2 Gpx7 Mpp7 Tmem38a Ncaph2 Cacna1c Rplp0 Gpr162 Hspa8 Fdx2 Rps6 Esd Nanos1 Emsy Rybp Klhl23 Fbxo43 Traj34 Chn2 Stx12
Kctd9 Camk1g Proser3 Acat3 Ubxn7 Apex1 Ccdc191 Iqch Naca Prpf40b Creg1 Smc3 Aim2 H2-T5 Cd72 Cox6a1 Sec24d Sap30l Gm20708 Mmaa Grk5 Capn1 Slc39a9 Togaram1 Ndufa3
Cuta Traj52 Nat8f4 Rps6kb2 Atp5f1d Smug1 4930522L14Rik Pusl1 Pin4 Slc18a1 Zswim6 Adipor2 Ly6m Mixl1 Vps26a Bzw1 Haus8 Supt20 H2-Q6 Spmap2 Ikbkg Aldh16a1 Nme5 Pls1 Ctf2
Shprh Cd1d1 Fhl3 Ppp3ca Il20rb Ubn1 Gpr25 Tirap Ap1ar Lasp1 Bloc1s6 Ube2l3 Mdh1 Tbc1d32 Cse1l Plpp7 Ddx17 Ttll10 Mast1 Tent2 Rpl24 Sdcbp Zmat1 Tmem216 S100a13
